Signature: Ovarian_Wamunyokoli06_10genes_MucinousAdenocarcinomavsCystadenoma
Species: Homo sapiens
Database: GeneSigDB
Description: Table 2C. Mucinous adenocarcinoma vs cystadenoma. Differentially expressed genes (P < 0.001) unique to mucinous tumors versus serous specimens that are secreted or membrane bound (A)  genes up-regulated in mucinous LMP tumors versus OSE and cystadenomas (B)  and genes up-regulated in mucinous adenocarcinomas versus OSE and cystadenomas (C)
Tissue: Ovarian
Study organism: Human
Platform: affy_U133Plus2
Source paper: PMID 16467078, Table2c1

Genes (10):
- ERBB3 (erb-b2 receptor tyrosine kinase 3)
- GOLM2 (golgi membrane protein 2)
- RAC1 (Rac family small GTPase 1)
- NET1 (neuroepithelial cell transforming 1)
- TMEM50A (transmembrane protein 50A)
- NOP53 (NOP53 ribosome biogenesis factor)
- TSPAN8 (tetraspanin 8)
- CCAR1 (cell division cycle and apoptosis regulator 1)
- CTTN (cortactin)
- TOB1 (transducer of ERBB2, 1)
